# VDAC3

Organism: Homo sapiens
Source: miEAA, NPInter mature

microRNAs (27):
- hsa-miR-1207-3p
- hsa-miR-1290
- hsa-miR-1301-3p
- hsa-miR-1323
- hsa-miR-141-3p
- hsa-miR-186-3p
- hsa-miR-1915-3p
- hsa-miR-200a-3p
- hsa-miR-3167
- hsa-miR-3182
- hsa-miR-340-3p
- hsa-miR-342-3p
- hsa-miR-377-3p
- hsa-miR-4312
- hsa-miR-452-3p
- hsa-miR-499a-3p
- hsa-miR-542-3p
- hsa-miR-548o-3p
- hsa-miR-582-3p
- hsa-miR-592
- hsa-miR-597-5p
- hsa-miR-599
- hsa-miR-647
- hsa-miR-758-3p
- hsa-miR-876-3p
- hsa-miR-892a
- hsa-miR-944
